Organism: Drosophila melanogaster
Source: Gene Ontology annotations
Aspect: molecular function
Evidence codes: IBA biological aspect of ancestor; IDA direct assay; IEA electronic annotation; IMP mutant phenotype

Genes annotated directly (1):
- Glyp: enables, IDA; IMP PMID:10092506; IMP PMID:17159148; IMP PMID:29892262; 4 more

GO term: glycogen phosphorylase activity
Catalysis of the reaction: glycogen + phosphate = maltodextrin + alpha-D-glucose 1-phosphate.
Identifier: GO:0008184
Parent terms: is a 1,4-alpha-oligoglucan phosphorylase activity
